# male germ-line cyst encapsulation (GO:0048140)

Organism: Drosophila melanogaster
Source: FlyEnrichr library GO Biological Process 2018
Set type: genes annotated to a Gene Ontology biological process

Genes (9):
- alien (alien)
- CSN7 (COP9 signalosome subunit 7)
- CSN4 (COP9 signalosome subunit 4)
- CSN3 (COP9 signalosome subunit 3)
- CSN1b (COP9 signalosome subunit 1b)
- CSN5 (COP9 signalosome subunit 5)
- Egfr (Epidermal growth factor receptor)
- CSN6 (COP9 signalosome subunit 6)
- Cul2 (Cullin 2)
